Organism: Canis lupus familiaris
Source: Gene Ontology annotations
Aspect: biological process
Evidence codes: IEA electronic annotation

Genes annotated directly (1):
- FOXJ1 (forkhead box J1): involved in, IEA

Further genes annotated to more specific terms (6):
LOC100855476, A0A8I3S1U9, LOC102156626, C4BPB, LOC490269, SUSD4

GO term: negative regulation of humoral immune response mediated by circulating immunoglobulin
Any process that stops, prevents, or reduces the frequency, rate, or extent of a humoral immune response mediated by circulating immunoglobulin.
Identifier: GO:0002924
Synonyms: down regulation of humoral immune response mediated by circulating immunoglobulin; down-regulation of humoral immune response mediated by circulating immunoglobulin; downregulation of humoral immune response mediated by circulating immunoglobulin
Parent terms: is a negative regulation of immunoglobulin mediated immune response; is a negative regulation of humoral immune response; is a regulation of humoral immune response mediated by circulating immunoglobulin
Regulates: negatively regulates humoral immune response mediated by circulating immunoglobulin
Child terms with annotated genes: negative regulation of complement activation, classical pathway (6)
